Organism: Homo sapiens
Source: DSigDB
Evidence: ChEMBL activity

Targets (8):
- MAPK1 (mitogen-activated protein kinase 1): Potency 15848.9 nM
- CYP2C19 (cytochrome P450 family 2 subfamily C member 19): Potency 7943.3 nM
- ATAD5 (ATPase family AAA domain containing 5): Potency 23109.3 nM
- CYP3A4 (cytochrome P450 family 3 subfamily A member 4): Potency 19952.6 nM
- CYP2D6 (cytochrome P450 family 2 subfamily D member 6 (gene/pseudogene)): Potency 31622.8 nM
- SMN1; SMN2: Potency 17782.8 nM
- RAB9A (RAB9A, member RAS oncogene family): Potency 2818.4 nM
- NPC1 (NPC intracellular cholesterol transporter 1): Potency 2238.7 nM

Compound: biochanin A
